# epithelial development variant WBPhenotype:0000701

Organism: Caenorhabditis elegans
Source: WormEnrichr library Phenotypes WormBase 2018
Set type: genes associated with a phenotype

Genes (21):
pafo-1, hda-1, mig-15, apr-1, lat-1, nhr-60, egl-38, pop-1, leo-1, pun-1, ctr-9, dapk-1, cye-1, cdc-73, rtfo-1, elt-1, wve-1, vab-19, cki-1, fli-1, vab-2
